GO term: negative regulation of acute inflammatory response to antigenic stimulus
Species: Mus musculus
Database: Gene Ontology annotations
Description: Any process that stops, prevents, or reduces the frequency, rate, or extent of an acute inflammatory response to an antigenic stimulus.
Identifier: GO:0002865
Synonyms: down regulation of acute inflammatory response to antigenic stimulus; down-regulation of acute inflammatory response to antigenic stimulus; downregulation of acute inflammatory response to antigenic stimulus
Parent terms: is a negative regulation of acute inflammatory response; is a negative regulation of inflammatory response to antigenic stimulus; is a regulation of acute inflammatory response to antigenic stimulus
Regulates: negatively regulates acute inflammatory response to antigenic stimulus
Child terms with annotated genes: negative regulation of hypersensitivity (3)
Aspect: biological process
Evidence codes: IEA electronic annotation; IMP mutant phenotype; ISO sequence orthology

Genes annotated directly (6):
- Adcyap1 (adenylate cyclase activating polypeptide 1): involved in, ISO
- Fcgr2b (Fc receptor, IgG, low affinity IIb): acts upstream of or within, IMP PMID:12385742
- Npy (neuropeptide Y): involved in, ISO; IEA
- Npy1r (neuropeptide Y receptor Y1): involved in, ISO
- Npy5r (neuropeptide Y receptor Y5): involved in, ISO; IEA
- Selenos (selenoprotein S): involved in, IEA; ISO

Further genes annotated to more specific terms (2):
Il20rb, Spn
